prepuce of male
Mus musculus, Alliance of Genome Resources curated wild-type expression

The prepuce of male (pce) (TS:24-TS:28) is the external part of the penis that completely surrounds the glans penis. The glans can be exposed when the prepuce is retracted.  Contains the preputial glands and mesenchyme of prepuce and surrounded by skin. Part of the genital tubercle of male (TS:24) and from TS:25 part of penis. Derived from preputial swelling of male (TS:21-TS:23). The preputial gland ducts drain into the preputial space. From TS:28, prepuce is comprised of skin containing hair follicles, preputial gland (paired), which drain into the preputial space and prepuce lamina propria (stroma or connective tissue).

Identifier: EMAPA:18989
Parent terms: is a prepuce; part of genital tubercle of male; part of penis
Child terms with annotated genes: prepuce mesenchyme of male (2); male prepuce skin (1); preputial gland of male (22); hair follicle of male prepuce (3)
Aspect: anatomical structure

Genes expressed here (9):
- Cma1 (chymase 1, mast cell): (TS26, RNA in situ) PMID:16777228
- Dgkk (diacylglycerol kinase kappa): (TS28, immunohistochemistry) PMID:26162297
- Fkbp4 (FK506 binding protein 4): (TS26, RNA in situ) PMID:20605780
- Krt14 (keratin 14): (TS26, immunohistochemistry) PMID:20605780
- Tbx2 (T-box 2): (TS26, RNA in situ) PMID:22223620
- Tbx3 (T-box 3): (TS26, RNA in situ) PMID:22223620
- Tbx4 (T-box 4): (TS26, RNA in situ) PMID:22223620
- Tbx5 (T-box 5): (TS26, RNA in situ) PMID:22223620
- Tpsb2 (tryptase beta 2): (TS26, RNA in situ) PMID:16777228

Further genes annotated to more specific terms (22):
Mybpc1, Krt10, Cxcl14, Kctd13, Atp6v1f, Ptn, Shox2, Trmt1l, Tcf7l1, Ar, Mki67, Atp6v0a4, Gja1, Dsc3, Lef1, Wnt9b, Ctnnb1, Krt5, Sox9, Tfap2c, Tcf7l2, Esr1
